Gene list: GOBP_NEGATIVE_REGULATION_OF_STEM_CELL_POPULATION_MAINTENANCE
Species: Homo sapiens
Database: MSigDB 2026.2.Hs, GO biological process
Description: negative regulation of stem cell population maintenance
Exact source: GO:1902455

Members (22):
- ING2 (inhibitor of growth family member 2)
- LOXL2 (lysyl oxidase like 2)
- RBBP7 (RB binding protein 7, chromatin remodeling factor)
- WNT9B (Wnt family member 9B)
- OGT (O-linked N-acetylglucosamine (GlcNAc) transferase)
- BRMS1 (BRMS1 transcriptional repressor and anoikis regulator)
- MIR145 (microRNA 145)
- SAP130 (Sin3A associated protein 130)
- HDAC1 (histone deacetylase 1)
- SUDS3 (SIN3A corepressor complex component SDS3)
- TET1 (tet methylcytosine dioxygenase 1)
- ING1 (inhibitor of growth family member 1)
- ARID4A (AT-rich interaction domain 4A)
- SINHCAF (SIN3-HDAC complex associated factor)
- RBBP4 (RB binding protein 4, chromatin remodeling factor)
- ARID4B (AT-rich interaction domain 4B)
- HDAC2 (histone deacetylase 2)
- SAP30L (SAP30 like)
- SAP30 (Sin3A associated protein 30)
- ZNF706 (zinc finger protein 706)
- SIN3A (SIN3 transcription regulator family member A)
- BRMS1L (BRMS1 like transcriptional repressor)
